demethylation
Sus scrofa, Gene Ontology annotations

The process of removing one or more methyl groups from a molecule.

Identifier: GO:0070988
Parent terms: is a metabolic process
Child terms with annotated genes: oxidative demethylation (9)
Aspect: biological process
Evidence codes: IEA electronic annotation

Genes annotated directly: involved in, IEA (5):
MMACHC KDM3A ALKBH4 KDM3B HR

Further genes annotated to more specific terms (9):
A0A8W4FKI0 ALKBH1 ALKBH7 CYP1A2 CYP2D6 CYP3A22 CYP3A227 CYP3A29 JMJD6
